microRNA set: GO0050732 negative regulation of peptidyl tyrosine phosphorylation
Species: Homo sapiens
Database: miEAA, miRWalk GO mature

microRNAs (12):
hsa-miR-132-3p, hsa-miR-218-5p, hsa-miR-215-5p, hsa-miR-1-3p, hsa-miR-192-5p, hsa-miR-335-5p, hsa-miR-124-3p, hsa-miR-7-5p, hsa-miR-25-3p, hsa-miR-484, hsa-miR-615-3p, hsa-miR-29a-3p
